regulation of RNA metabolic process (GO:0051252)
Caenorhabditis elegans, WormEnrichr library GO Biological Process AutoRIF Predicted zscore

Set type: genes predicted for the term from their co-expression with genes already linked to it

Genes (200):
pad-1, phkb-1, D1044.6, plx-1, hrpu-1, rde-1, daf-2, apc-17, set-16, atx-2, reps-1, C32D5.10, smc-4, lin-36, par-4, cand-1, bris-1, let-526, mig-38, let-765, mtm-3, mask-1, Y50D7A.8, rin-1, mel-28,
picd-1, dna-2, pqn-20, atl-1, F41H10.3, dip-2, efr-3, hex-3, egl-4, rbc-2, F26F2.7, unc-11, csk-1, hpo-11, wnk-1, tra-2, dhhc-8, C09D4.4, met-2, F10G7.9, vps-15, F09E5.10, snrp-200, Y39A1A.22, npp-10,
B0511.12, hecd-1, mep-1, F23H11.2, rde-12, lat-1, npp-21, gap-3, zyg-9, dgk-4, T28B11.1, rbm-26, mrck-1, catp-6, depd-5, taf-2, hum-2, sel-2, fhip-1, sax-7, sur-2, T04C9.1, rig-4, akap-1, hum-1,
let-711, K10C3.4, sam-10, attf-3, btf-1, nte-1, Y50D7A.1, kin-4, cnk-1, tmem-131, pole-1, gck-4, dcaf-1, pqn-87, ZK524.4, npp-14, klp-19, ilcr-2, jmjd-4, unc-16, scc-3, pld-1, egl-27, cbp-1, mtm-10,
Y92H12A.5, chc-1, F45F2.10, pod-1, dog-1, clk-2, rga-4, par-3, M04F3.5, rme-8, F56C9.10, magu-1, pis-1, lst-6, unc-26, ttc-7, cip-2A, Y71G12B.13, prp-8, pifk-1A, let-363, zfp-1, sec-16A.1, him-1, ppm-1.D,
imph-1, vps-50, atm-1, lin-13, tsg-101, npp-7, eel-1, top-3B, ptc-1, F54B3.1, fzr-1, phka-1, Y59A8B.21, mrp-7, scpr-1, ubr-4, slmp-1, tcer-1, unc-34, npp-12, pmr-1, vab-1, Y75B8A.13, gld-4, sumv-1,
Y79H2A.3, npp-6, T24B8.7, clh-5, vps-8, vps-11, tftc-1, M03C11.3, Y48G1C.8, ints-1, fnip-2, Y55B1AR.2, bath-40, pcf-11, ssl-1, xpo-1, zyg-8, dock-11, Y41D4B.4, C01F1.6, scc-2, vbh-1, tsct-2, nos-3, bltp-2,
ubxn-3, inpp-4B, taf-6.2, gsox-1, unc-40, npp-3, C10G11.6, psme-4, ttc-17, rabx-5, rrf-3, trr-1, Y71F9B.6, snf-6, cmtr-1, npp-9, ints-2, Y35H6.3, ama-1, nhl-2, C50F2.2, cyld-1, gex-3, larp-1, ZK688.5
